Alveolar Soft Part Sarcoma
Homo sapiens, DisGeNET, all sources

UMLS: C0206657
Class: Neoplastic Process

Score 0.3 or more (2):
ASPSCR1, TFE3

Score below 0.1, mostly text-mined (59):
- MET (MET proto-oncogene, receptor tyrosine kinase)
- CD38 (CD38 molecule)
- ACTB (actin beta)
- CD68 (CD68 molecule)
- CSNK1D (casein kinase 1 delta)
- CTNNB1 (catenin beta 1)
- CTSK (cathepsin K)
- MLH1 (mutL homolog 1)
- MSH2 (mutS homolog 2)
- MYOD1 (myogenic differentiation 1)
- TP53 (tumor protein p53)
- VEGFA (vascular endothelial growth factor A)
- ALDH1A1 (aldehyde dehydrogenase 1 family member A1)
- ANG (angiogenin)
- APC (APC regulator of Wnt signaling pathway)
- ARR3 (arrestin 3)
- ASS1 (argininosuccinate synthase 1)
- BSG (basigin (Ok blood group))
- CALD1 (caldesmon 1)
- CASR (calcium sensing receptor)
- CD34 (CD34 molecule)
- CXADR (CXADR cell adhesion molecule)
- DES (desmin)
- ATN1 (atrophin 1)
- MLANA (melan-A)
- HIF1A (hypoxia inducible factor 1 subunit alpha)
- HTC2 (hypertrichosis 2 (generalized, congenital))
- ITGB1 (integrin subunit beta 1)
- KDR (kinase insert domain receptor)
- MDK (midkine)
- MYOG (myogenin)
- TBC1D25 (TBC1 domain family member 25)
- PCSK1 (proprotein convertase subtilisin/kexin type 1)
- PDGFRB (platelet derived growth factor receptor beta)
- ABCB1 (ATP binding cassette subfamily B member 1)
- PRKAR1A (protein kinase cAMP-dependent type I regulatory subunit alpha)
- PSMA4 (proteasome 20S subunit alpha 4)
- PSMC2 (proteasome 26S subunit, ATPase 2)
- RET (ret proto-oncogene)
- SET (SET nuclear proto-oncogene)
- SPG7 (SPG7 matrix AAA peptidase subunit, paraplegin)
- TIMP2 (TIMP metallopeptidase inhibitor 2)
- VIM (vimentin)
- XRCC1 (X-ray repair cross complementing 1)
- PAX8 (paired box 8)
- TFEB (transcription factor EB)
- PROM1 (prominin 1)
- PER2 (period circadian regulator 2)
- CD163 (CD163 molecule)
- NR1I3 (nuclear receptor subfamily 1 group I member 3)
- TRIM13 (tripartite motif containing 13)
- PDPN (podoplanin)
- NES (nestin)
- ANGPTL2 (angiopoietin like 2)
- BHLHE41 (basic helix-loop-helix family member e41)
- COG8 (component of oligomeric golgi complex 8)
- TRIM63 (tripartite motif containing 63)
- TMED6 (transmembrane p24 trafficking protein 6)
- CXADRP1 (CXADR pseudogene 1)
